DNA-templated transcription, initiation (GO:0006352)
Caenorhabditis elegans, WormEnrichr library Coexpression Predicted GO Biological Process 2018

Set type: genes predicted for the term from their co-expression with genes already linked to it

Genes (78):
rfc-3 kbp-1 lin-37 F22B5.10 sftb-6 dpy-30 fndc-1 dlc-1 rsp-4 mis-12 snrp-3 cdl-1 cks-1 sut-6 blos-4 bub-3 sam-4 bir-1 rnp-3 mrg-1 mdt-20 ran-1 kbp-2 mei-1 pcn-1
cfim-1 ubc-18 gfl-1 let-49 smo-1 F56F11.4 repo-1 phip-1 set-1 efl-1 vps-29 thk-1 ari-1.2 rsp-2 zen-4 K08E4.2 apc-11 dscc-1 pmlr-1 rnp-4 rpa-2 arv-1 snr-4 rnp-2 lin-54
taf-10 pbs-7 baf-1 mif-3 mcm-7 cdk-7 mdf-2 ung-1 cpsf-4 lsm-1 pen-2 rbx-1 npp-18 rsp-6 psf-1 taf-13 gtf-2F2 tsp-12 hel-1 lin-53 cdk-1 cyb-1 ubc-9 ssup-72 lin-65
bud-31 crn-1 cyn-10
